# Increased Bone Mineral Density MP:0000062

Organism: Mus musculus
Source: Enrichr library MGI Mammalian Phenotype Level 4 2024
Set type: genes associated with a phenotype
Resource: http://www.informatics.jax.org/

Genes (161):
Myo1c Pyy Frzb Gdap2 Arrdc2 Khdrbs1 Sostdc1 Pi16 Slc37a2 Thra Clcn7 Cnmd Etnk1 Babam2 Arsb Pbx3 Chsy3 Eef1b2 Lipe Sirt2 Slc9d1 Fbxo30 Notum Naa10 Mir185
Lgals3 Traf6 Alox5 Arid4b Snap47 Clec3a Selenow Tex261 Csf1r Ctsh Tmem64 Gdf5 Rimoc1 Mtx2 Phospho1 Ahsg Sapcd1 Col1a1 Slc5a2 Dock9 Gsto2 Acp5 Pth Dnmt3l Arsj
Ank DEFB103A Acbd5 Kpna4 Cnnm2 Anxa1 Rabl6 Sh3bp2 Cnr1 Osbpl3 Mast2 Tlr4 Col27a1 Stard5 Zdhhc16 Idua Zhx3 Nos1 Rgs10 Ano5 Parvb Mlec Psd3 Clcf1 Mturn
Gda Grem2 Pls3 Tns3 Bach1 Slc39a5 Col1a2 Tnf Thbs2 Dscc1 Spp1 Fkbp11 Tnfrsf1a Atf7 Lrrk1 Nlgn3 Zfp148 Tyrobp Tcirg1 Dop1b Hcst Tnfrsf11a Ghrhr Ctsk Ddhd1
F2r Adpgk Gabrb1 Calca Rbm22 Hpcal4 Cd5l Dlg3 Trh Rsf1 C8a Pttg1ip Nbr1 Ppp4r1 Ccdc92 Fam120a Lrp5 Orc1 Xylb B3galt2 Il20ra U2af2 Galnt3 Cd14 Foxn1
Sgsh Jdp2 Pitpnc1 Adipoq Il6st Camk4 Glmn Tial1 Calcr Nos3 Anks1 Gpsm3 Caskin2 Tnfsf11 Tango2 Amer1 Pex3 Hdac6 Pomk Dll1 Snap29 Timm50 Ptpn2 Vdr Wnt5b
Ids Esr1 Spns2 Hmmr Setd1a Tm4sf4 Tcf7l2 Sost Hat1 Siglec15 Ap4e1
